Organism: Nakaseomyces glabratus CBS 138
Source: Candida Genome Database phenotype annotations

Genes whose perturbation gives this phenotype (22):
- SRB9: null, haploid, large-scale survey, gain in biofilm formation PMID:24945925
- YAP6 (Yap6p): null, haploid, large-scale survey, gain in biofilm formation PMID:24945925
- GVI51_L06303 (uncharacterized protein): null, haploid, large-scale survey, gain in biofilm formation PMID:24945925
- YVC1 (Yvc1p): null, haploid, large-scale survey, gain in biofilm formation PMID:24945925
- TEC1 (Tec1p): overexpression, haploid, classical genetics PMID:34285314
- RAD6 (E2 ubiquitin-conjugating protein RAD6): null, haploid, classical genetics PMID:40850399
- STE20 (mitogen-activated protein kinase kinase kinase kinase STE20): null, haploid, large-scale survey, gain in biofilm formation PMID:24945925
- BPH1 (Bph1p): null, haploid, large-scale survey, gain in biofilm formation PMID:24945925
- BRE1 (E3 ubiquitin-protein ligase BRE1): null, haploid, classical genetics PMID:40850399
- CST6 (Cst6p): null, haploid, classical genetics PMID:22426249
- GAL11B: null, haploid, large-scale survey, gain in biofilm formation PMID:24945925
- GVI51_L00407 (uncharacterized protein): null, haploid, large-scale survey, gain in biofilm formation PMID:24945925
- EPA3 (EPA3): overexpression, haploid, classical genetics PMID:30348666
- CAN1: null, haploid, classical genetics PMID:38903792
- SGF73 (deubiquitination module subunit SGF73): null, haploid, classical genetics PMID:37844959
- PEX2 (ubiquitin-protein ligase peroxin 2): null, haploid, large-scale survey, gain in biofilm formation PMID:24945925
- SSN8 (cyclin-dependent protein serine/threonine kinase regulator SSN8): null, haploid, large-scale survey, gain in biofilm formation PMID:24945925
- MIG1 (transcription factor MIG1): null, haploid, large-scale survey, gain in biofilm formation PMID:24945925
- EFG1 (Efg1p): overexpression, haploid, classical genetics PMID:34285314
- RIF1 (DNA-binding protein RIF1): null, haploid, classical genetics PMID:15686569
- SIR4 (chromatin-silencing protein SIR4): null, haploid, classical genetics PMID:15686569
- ZAP1 (Zap1p): null, haploid, classical genetics, thicker biofilm with higher biomass and higher amounts of protein and carbohydrates PMID:39494883

Phenotype: biofilm formation: increased
The ability to form a layer on solid surfaces with or without other microorganisms.
